Organism: Homo sapiens
Source: miEAA, NPInter mature

microRNAs (10):
hsa-miR-100-5p, hsa-miR-139-3p, hsa-miR-185-3p, hsa-miR-335-3p, hsa-miR-338-3p, hsa-miR-520d-3p, hsa-miR-524-3p, hsa-miR-634, hsa-miR-664a-3p, hsa-miR-671-3p

microRNA set: CAMKK2
